# purine nucleoside monophosphate metabolic process

Organism: Xenopus laevis
Source: Gene Ontology annotations
Aspect: biological process
Evidence codes: IEA electronic annotation

The chemical reactions and pathways involving purine nucleoside monophosphate, a compound consisting of a purine base linked to a ribose or deoxyribose sugar esterified with phosphate on the sugar.

Genes annotated directly (2):
- nt5dc4.L (5'-nucleotidase domain containing 4 L homeolog): acts upstream of or within, IEA
- nt5c2.L (5'-nucleotidase, cytosolic II L homeolog): acts upstream of or within, IEA

Further genes annotated to more specific terms (35):
ak2.S, atic.S, impdh1.L, aprt.L, gart.L, adss2.L, gmps.S, ak1.S, adsl.L, gmps.L, adk.S, impdh2.S, ak4.L, adss1.S, hprt1.L, ak1.L, ampd3.S, atic.L, ak3.S, ak2.L, paics.L, ada.S, pfas.S, impdh2.L, paics.S,
ak3.L, ampd1.S, hprt1.S, ak4.S, ppat.L, adss1.L, ampd2.S, ampd1.L, paics.2.L, ppat.S

Identifier: GO:0009126
Synonyms: purine nucleoside monophosphate metabolism
Parent terms: is a nucleoside monophosphate metabolic process
Child terms with annotated genes: purine nucleoside monophosphate biosynthetic process (27); purine ribonucleoside monophosphate metabolic process (36); purine deoxyribonucleoside monophosphate metabolic process (1)
